Organism: Homo sapiens
Source: miEAA, GO Annotations indirect mature

microRNAs (475):
hsa-let-7a-5p hsa-let-7b-5p hsa-let-7c-5p hsa-let-7d-5p hsa-let-7e-5p hsa-let-7f-5p hsa-let-7g-5p hsa-let-7i-5p hsa-miR-1-3p hsa-miR-103a-3p hsa-miR-106a-3p hsa-miR-106a-5p hsa-miR-106b-5p hsa-miR-107 hsa-miR-1199-3p hsa-miR-1200 hsa-miR-1206 hsa-miR-1207-5p hsa-miR-122-3p hsa-miR-122-5p hsa-miR-1224-3p hsa-miR-1225-3p hsa-miR-1226-3p hsa-miR-1228-3p hsa-miR-1233-3p
hsa-miR-124-3p hsa-miR-1247-3p hsa-miR-1251-5p hsa-miR-1255a hsa-miR-1255b-5p hsa-miR-1260b hsa-miR-1267 hsa-miR-1271-3p hsa-miR-1273h-5p hsa-miR-1281 hsa-miR-1285-5p hsa-miR-129-5p hsa-miR-1295b-5p hsa-miR-1296-5p hsa-miR-1297 hsa-miR-1301-5p hsa-miR-1304-3p hsa-miR-1304-5p hsa-miR-1307-3p hsa-miR-130a-3p hsa-miR-130b-3p hsa-miR-1324 hsa-miR-134-5p hsa-miR-137-3p hsa-miR-142-3p
hsa-miR-143-5p hsa-miR-144-3p hsa-miR-145-5p hsa-miR-147a hsa-miR-147b-3p hsa-miR-148b-5p hsa-miR-149-3p hsa-miR-149-5p hsa-miR-150-5p hsa-miR-155-5p hsa-miR-16-1-3p hsa-miR-17-5p hsa-miR-1827 hsa-miR-183-5p hsa-miR-188-3p hsa-miR-18a-3p hsa-miR-18a-5p hsa-miR-18b-3p hsa-miR-1909-3p hsa-miR-1911-5p hsa-miR-1912-3p hsa-miR-1914-5p hsa-miR-1915-3p hsa-miR-192-5p hsa-miR-193b-3p
hsa-miR-194-3p hsa-miR-196a-5p hsa-miR-197-3p hsa-miR-1976 hsa-miR-202-3p hsa-miR-203a-3p hsa-miR-20a-3p hsa-miR-20a-5p hsa-miR-20b-5p hsa-miR-210-3p hsa-miR-212-5p hsa-miR-214-3p hsa-miR-214-5p hsa-miR-215-3p hsa-miR-215-5p hsa-miR-216a-5p hsa-miR-216b-5p hsa-miR-219a-1-3p hsa-miR-221-3p hsa-miR-222-3p hsa-miR-2276-3p hsa-miR-23a-5p hsa-miR-23b-3p hsa-miR-23b-5p hsa-miR-24-3p
hsa-miR-2467-3p hsa-miR-2467-5p hsa-miR-25-3p hsa-miR-26a-5p hsa-miR-26b-5p hsa-miR-2909 hsa-miR-296-3p hsa-miR-299-5p hsa-miR-301a-3p hsa-miR-301b-3p hsa-miR-302a-3p hsa-miR-302b-3p hsa-miR-302c-3p hsa-miR-302d-3p hsa-miR-302e hsa-miR-30b-3p hsa-miR-30c-1-3p hsa-miR-30c-2-3p hsa-miR-30c-5p hsa-miR-31-3p hsa-miR-31-5p hsa-miR-3118 hsa-miR-3120-5p hsa-miR-3126-3p hsa-miR-3130-5p
hsa-miR-3135b hsa-miR-3136-5p hsa-miR-3149 hsa-miR-3151-3p hsa-miR-3152-5p hsa-miR-3157-3p hsa-miR-3160-3p hsa-miR-3163 hsa-miR-3174 hsa-miR-3176 hsa-miR-3178 hsa-miR-3184-5p hsa-miR-3188 hsa-miR-3190-3p hsa-miR-3190-5p hsa-miR-3192-5p hsa-miR-32-5p hsa-miR-320a-3p hsa-miR-324-3p hsa-miR-328-3p hsa-miR-339-5p hsa-miR-34a-5p hsa-miR-34b-3p hsa-miR-3606-3p hsa-miR-3613-3p
hsa-miR-3614-5p hsa-miR-3615 hsa-miR-3619-5p hsa-miR-363-3p hsa-miR-3652 hsa-miR-3658 hsa-miR-3664-3p hsa-miR-3664-5p hsa-miR-3666 hsa-miR-367-3p hsa-miR-367-5p hsa-miR-3670 hsa-miR-3672 hsa-miR-3675-3p hsa-miR-3677-5p hsa-miR-3685 hsa-miR-3689a-3p hsa-miR-3689b-3p hsa-miR-3689c hsa-miR-3689d hsa-miR-371a-5p hsa-miR-371b-5p hsa-miR-372-3p hsa-miR-372-5p hsa-miR-373-3p
hsa-miR-373-5p hsa-miR-374a-5p hsa-miR-377-5p hsa-miR-378a-5p hsa-miR-384 hsa-miR-3922-3p hsa-miR-3925-3p hsa-miR-3926 hsa-miR-3929 hsa-miR-3934-5p hsa-miR-3944-5p hsa-miR-3975 hsa-miR-423-3p hsa-miR-423-5p hsa-miR-4252 hsa-miR-4257 hsa-miR-4266 hsa-miR-4267 hsa-miR-4268 hsa-miR-4277 hsa-miR-4279 hsa-miR-4283 hsa-miR-4284 hsa-miR-4291 hsa-miR-4294
hsa-miR-4295 hsa-miR-432-3p hsa-miR-4321 hsa-miR-4323 hsa-miR-4324 hsa-miR-4325 hsa-miR-4423-5p hsa-miR-4430 hsa-miR-4433a-3p hsa-miR-4439 hsa-miR-4453 hsa-miR-4454 hsa-miR-4458 hsa-miR-4460 hsa-miR-4465 hsa-miR-4478 hsa-miR-4482-5p hsa-miR-4485-5p hsa-miR-4486 hsa-miR-4487 hsa-miR-4491 hsa-miR-4500 hsa-miR-4510 hsa-miR-4512 hsa-miR-4513
hsa-miR-4514 hsa-miR-4519 hsa-miR-4524a-3p hsa-miR-4537 hsa-miR-4538 hsa-miR-454-3p hsa-miR-455-3p hsa-miR-4634 hsa-miR-4638-5p hsa-miR-4639-3p hsa-miR-4645-5p hsa-miR-4649-5p hsa-miR-4654 hsa-miR-4657 hsa-miR-4659a-3p hsa-miR-4659b-3p hsa-miR-4661-5p hsa-miR-4672 hsa-miR-4673 hsa-miR-4676-5p hsa-miR-4683 hsa-miR-4684-5p hsa-miR-4692 hsa-miR-4695-5p hsa-miR-4709-3p
hsa-miR-4710 hsa-miR-4711-3p hsa-miR-4712-5p hsa-miR-4722-3p hsa-miR-4722-5p hsa-miR-4726-3p hsa-miR-4727-3p hsa-miR-4728-5p hsa-miR-4735-5p hsa-miR-4736 hsa-miR-4762-5p hsa-miR-4763-3p hsa-miR-4766-3p hsa-miR-4768-3p hsa-miR-4769-5p hsa-miR-4775 hsa-miR-4779 hsa-miR-4786-5p hsa-miR-4793-3p hsa-miR-4794 hsa-miR-484 hsa-miR-485-5p hsa-miR-490-3p hsa-miR-493-3p hsa-miR-498-5p
hsa-miR-4999-3p hsa-miR-500a-3p hsa-miR-500a-5p hsa-miR-500b-3p hsa-miR-501-3p hsa-miR-503-5p hsa-miR-504-3p hsa-miR-508-5p hsa-miR-5089-5p hsa-miR-510-5p hsa-miR-512-5p hsa-miR-513a-3p hsa-miR-513c-3p hsa-miR-513c-5p hsa-miR-514b-5p hsa-miR-517-5p hsa-miR-5186 hsa-miR-5197-5p hsa-miR-519a-3p hsa-miR-519b-3p hsa-miR-519c-3p hsa-miR-519d-3p hsa-miR-520a-3p hsa-miR-520b-3p hsa-miR-520c-3p
hsa-miR-520d-3p hsa-miR-520e-3p hsa-miR-539-5p hsa-miR-544a hsa-miR-544b hsa-miR-548aj-5p hsa-miR-548an hsa-miR-548c-3p hsa-miR-548f-5p hsa-miR-548g-5p hsa-miR-548p hsa-miR-548s hsa-miR-548x-5p hsa-miR-550a-3-5p hsa-miR-550a-5p hsa-miR-5571-3p hsa-miR-5571-5p hsa-miR-5579-3p hsa-miR-558 hsa-miR-5590-5p hsa-miR-5591-3p hsa-miR-564 hsa-miR-5680 hsa-miR-5683 hsa-miR-5690
hsa-miR-5693 hsa-miR-5698 hsa-miR-571 hsa-miR-574-5p hsa-miR-575 hsa-miR-576-3p hsa-miR-583 hsa-miR-584-3p hsa-miR-590-3p hsa-miR-593-5p hsa-miR-6073 hsa-miR-6085 hsa-miR-6086 hsa-miR-6127 hsa-miR-6129 hsa-miR-6130 hsa-miR-6133 hsa-miR-615-3p hsa-miR-616-5p hsa-miR-619-5p hsa-miR-624-5p hsa-miR-633 hsa-miR-6499-3p hsa-miR-6499-5p hsa-miR-6500-3p
hsa-miR-6501-5p hsa-miR-6502-5p hsa-miR-6506-5p hsa-miR-6511b-5p hsa-miR-6512-3p hsa-miR-6513-3p hsa-miR-6514-3p hsa-miR-6516-5p hsa-miR-660-3p hsa-miR-661 hsa-miR-664a-5p hsa-miR-665 hsa-miR-6716-5p hsa-miR-6720-5p hsa-miR-6722-3p hsa-miR-6727-3p hsa-miR-6729-3p hsa-miR-6729-5p hsa-miR-6731-5p hsa-miR-6741-3p hsa-miR-6744-5p hsa-miR-6746-5p hsa-miR-6747-3p hsa-miR-6750-3p hsa-miR-6764-5p
hsa-miR-6765-5p hsa-miR-6767-3p hsa-miR-6768-5p hsa-miR-6771-3p hsa-miR-6771-5p hsa-miR-6773-3p hsa-miR-6779-5p hsa-miR-6780a-5p hsa-miR-6781-5p hsa-miR-6785-5p hsa-miR-6788-5p hsa-miR-6790-3p hsa-miR-6791-3p hsa-miR-6794-3p hsa-miR-6799-5p hsa-miR-6807-5p hsa-miR-6808-5p hsa-miR-6811-3p hsa-miR-6811-5p hsa-miR-6813-3p hsa-miR-6813-5p hsa-miR-6819-3p hsa-miR-6820-5p hsa-miR-6821-3p hsa-miR-6822-3p
hsa-miR-6828-5p hsa-miR-6829-3p hsa-miR-6833-5p hsa-miR-6836-3p hsa-miR-6840-3p hsa-miR-6847-3p hsa-miR-6849-3p hsa-miR-6851-5p hsa-miR-6853-5p hsa-miR-6855-3p hsa-miR-6856-3p hsa-miR-6857-3p hsa-miR-6858-3p hsa-miR-6864-3p hsa-miR-6867-5p hsa-miR-6869-5p hsa-miR-6871-5p hsa-miR-6872-3p hsa-miR-6873-5p hsa-miR-6874-3p hsa-miR-6875-3p hsa-miR-6877-3p hsa-miR-6878-5p hsa-miR-6883-5p hsa-miR-6884-5p
hsa-miR-6888-3p hsa-miR-6888-5p hsa-miR-6890-3p hsa-miR-6893-5p hsa-miR-6894-5p hsa-miR-6895-5p hsa-miR-7106-5p hsa-miR-7150 hsa-miR-7160-3p hsa-miR-7160-5p hsa-miR-7162-3p hsa-miR-744-3p hsa-miR-761 hsa-miR-764 hsa-miR-766-3p hsa-miR-767-5p hsa-miR-769-5p hsa-miR-770-5p hsa-miR-7703 hsa-miR-7847-3p hsa-miR-7851-3p hsa-miR-7854-3p hsa-miR-7855-5p hsa-miR-7856-5p hsa-miR-7975
hsa-miR-7977 hsa-miR-8055 hsa-miR-8062 hsa-miR-8085 hsa-miR-874-5p hsa-miR-885-3p hsa-miR-885-5p hsa-miR-888-5p hsa-miR-891a-3p hsa-miR-892a hsa-miR-921 hsa-miR-922 hsa-miR-92a-1-5p hsa-miR-92a-3p hsa-miR-92b-3p hsa-miR-93-3p hsa-miR-93-5p hsa-miR-935 hsa-miR-939-3p hsa-miR-940 hsa-miR-943 hsa-miR-96-5p hsa-miR-98-5p hsa-miR-99a-5p hsa-miR-99b-5p

microRNA set: single-stranded DNA helicase activity (GO:0017116)
